# peptidyl-proline hydroxylation to 4-hydroxy-L-proline (GO:0018401)

Organism: Homo sapiens
Source: miEAA, GO Annotations indirect mature

microRNAs (132):
- hsa-let-7i-5p
- hsa-miR-106a-5p
- hsa-miR-106b-5p
- hsa-miR-122-5p
- hsa-miR-124-3p
- hsa-miR-1252-5p
- hsa-miR-1294
- hsa-miR-1298-5p
- hsa-miR-130a-3p
- hsa-miR-130b-3p
- hsa-miR-134-5p
- hsa-miR-135b-3p
- hsa-miR-136-5p
- hsa-miR-142-5p
- hsa-miR-145-5p
- hsa-miR-16-5p
- hsa-miR-17-5p
- hsa-miR-183-5p
- hsa-miR-188-5p
- hsa-miR-18a-3p
- hsa-miR-19b-3p
- hsa-miR-203a-3p
- hsa-miR-205-5p
- hsa-miR-20a-5p
- hsa-miR-20b-5p
- hsa-miR-21-5p
- hsa-miR-210-3p
- hsa-miR-224-3p
- hsa-miR-23a-3p
- hsa-miR-296-3p
- hsa-miR-298
- hsa-miR-301a-3p
- hsa-miR-301b-3p
- hsa-miR-30a-5p
- hsa-miR-30e-5p
- hsa-miR-3118
- hsa-miR-3129-3p
- hsa-miR-3187-3p
- hsa-miR-3201
- hsa-miR-320a-3p
- hsa-miR-335-5p
- hsa-miR-3609
- hsa-miR-3646
- hsa-miR-3650
- hsa-miR-3666
- hsa-miR-3672
- hsa-miR-378a-3p
- hsa-miR-378b
- hsa-miR-378c
- hsa-miR-378d
- hsa-miR-378e
- hsa-miR-378f
- hsa-miR-378h
- hsa-miR-378i
- hsa-miR-3919
- hsa-miR-3938
- hsa-miR-422a
- hsa-miR-4267
- hsa-miR-4292
- hsa-miR-4295
- hsa-miR-4308
- hsa-miR-451b
- hsa-miR-452-5p
- hsa-miR-4520-3p
- hsa-miR-4529-5p
- hsa-miR-454-3p
- hsa-miR-4638-3p
- hsa-miR-4655-3p
- hsa-miR-4676-3p
- hsa-miR-4694-3p
- hsa-miR-4710
- hsa-miR-4756-3p
- hsa-miR-4762-5p
- hsa-miR-4787-5p
- hsa-miR-4790-3p
- hsa-miR-4791
- hsa-miR-4796-3p
- hsa-miR-483-5p
- hsa-miR-484
- hsa-miR-514a-5p
- hsa-miR-518c-5p
- hsa-miR-5193
- hsa-miR-519a-3p
- hsa-miR-519b-3p
- hsa-miR-519c-3p
- hsa-miR-519d-3p
- hsa-miR-522-3p
- hsa-miR-526b-3p
- hsa-miR-548ah-5p
- hsa-miR-548at-5p
- hsa-miR-548az-5p
- hsa-miR-548e-5p
- hsa-miR-548n
- hsa-miR-548t-5p
- hsa-miR-5583-5p
- hsa-miR-5590-3p
- hsa-miR-5692a
- hsa-miR-597-5p
- hsa-miR-6077
- hsa-miR-6134
- hsa-miR-615-3p
- hsa-miR-642a-5p
- hsa-miR-642b-5p
- hsa-miR-6516-3p
- hsa-miR-668-3p
- hsa-miR-670-5p
- hsa-miR-6749-3p
- hsa-miR-6752-5p
- hsa-miR-6758-5p
- hsa-miR-6778-3p
- hsa-miR-6782-5p
- hsa-miR-6791-3p
- hsa-miR-6791-5p
- hsa-miR-6803-3p
- hsa-miR-6829-3p
- hsa-miR-6836-3p
- hsa-miR-6842-5p
- hsa-miR-6853-3p
- hsa-miR-6856-5p
- hsa-miR-7110-5p
- hsa-miR-7854-3p
- hsa-miR-7977
- hsa-miR-873-5p
- hsa-miR-877-3p
- hsa-miR-887-3p
- hsa-miR-892c-3p
- hsa-miR-9-5p
- hsa-miR-92a-3p
- hsa-miR-93-5p
- hsa-miR-941
- hsa-miR-943
- hsa-miR-98-5p
